regulation of timing of anagen
Macaca mulatta, Gene Ontology annotations

Any process that modulates the frequency, rate or extent of timing of anagen, the growth phase of the hair cycle.

Identifier: GO:0051884
Parent terms: is a regulation of hair follicle maturation
Regulates: regulates anagen
Child terms with annotated genes: positive regulation of timing of anagen (1); negative regulation of timing of anagen (1)
Aspect: biological process
Evidence codes: IEA electronic annotation

Genes annotated directly (1):
- CTNNB1 (catenin beta 1): involved in, IEA

Further genes annotated to more specific terms (2):
- FERMT1 (FERM domain containing kindlin 1)
- WNT5A (Wnt family member 5A)
